GO term: acyl-CoA dehydrogenase activity
Species: Caenorhabditis elegans
Database: Gene Ontology annotations
Description: Catalysis of the reaction: a 2,3-saturated acyl-CoA + H+ oxidized [electron-transfer flavoprotein] = a (2E)-enoyl-CoA + reduced [electron-transfer flavoprotein].
Identifier: GO:0003995
Synonyms: acyl CoA dehydrogenase activity; acyl coenzyme A dehydrogenase activity; acyl-CoA reductase activity
Parent terms: is a oxidoreductase activity, acting on the CH-CH group of donors, with a flavin as acceptor
Child terms with annotated genes: glutaryl-CoA dehydrogenase activity (1); long-chain fatty acyl-CoA dehydrogenase activity (1); short-chain fatty acyl-CoA dehydrogenase activity (7); very-long-chain fatty acyl-CoA dehydrogenase activity (1); medium-chain fatty acyl-CoA dehydrogenase activity (3)
Aspect: molecular function
Evidence codes: IBA biological aspect of ancestor; IEA electronic annotation

Genes annotated directly (3):
- acdh-11 (Acyl-CoA dehydrogenase family member 11): enables, IBA
- acds-10 (Acyl-CoA dehydrogenase family member 11): enables, IBA
- acdh-13 (Acyl-CoA dehydrogenase family member 9, mitochondrial): enables, IBA

Genes annotated directly: enables, IEA (7):
acdh-8, F54D5.7, acdh-10, acdh-9, acdh-7, ivd-1, acdh-12

Genes annotated directly: enables, IEA; IBA (6):
- acdh-1 (Short/branched chain specific acyl-CoA dehydrogenase, mitochondrial)
- acdh-3 (Short/branched chain specific acyl-CoA dehydrogenase, mitochondrial)
- acdh-2 (Acyl-CoA dehydrogenase/oxidase N-terminal domain-containing protein;Acyl-CoA_dh_N domain-containing protein;Short/branched chain specific acyl-CoA dehydrogenase, mitochondrial)
- acdh-4 (Short/branched chain specific acyl-CoA dehydrogenase, mitochondrial)
- acdh-6 (putative acyl-CoA dehydrogenase 6)
- acdh-5 (medium-chain acyl-CoA dehydrogenase)
